# MYOG (myogenin)

Organism: Homo sapiens
Source: ChEA3 tissue library, urinary
Content: genes co-expressed with the factor in samples of this tissue

Co-expressed genes (300):
RPGRIP1, PPM1N, RNASEH2B, UBTFL9, HMGN1P14, EFR3B, RP11-93O17.2, TTC39C, TOX4, MTHFD2P1, RP11-43P5.1, DCUN1D3, GPR35, BCDIN3D, SCUBE1, SDC3, CYCSP35, GPR85, SLC25A48, RPS3AP46, PCNX2, RAB12, ZNF688, MMACHC, FGF8,
SULT1A1, RP11-350G24.2, LRRC37A, GDPGP1, ELAVL3, KRTAP5-4, WNT3, GPATCH2, CELF5, FAM76A, MSX1, OPRK1, CFAP157, PDGFA, PPIL6, LMO3, CPEB1, ZNF652, CD47, CELF4, RP11-480O10.2, TIAL1, FGF18, RP11-823P9.3, MIA2,
ZNF333, SLC30A7, PGBD4, BROX, ABC7-42418200C9.1, RSRC1, YRDCP1, CCNDBP1, ERCC4, CDKL1, DR1, SRGAP2B, MON1B, RHD, ADNP, SEC63P2, ZNF66, NIFKP4, SYT14, PAK3, AC004386.4, FAM110D, TBR1, PCDHB1, ADRB1,
RP11-494M8.1, PPIE, ZNF578, AICDA, ZNF284, CRB1, PCDHGB6, SENP2, PTGIR, RP11-354K4.1, SERAC1, AC092421.1, SFI1, ZNF277, AC091493.1, SLC26A5, AC008686.1, CNDP1, KIAA1210, BAG4, CCDC162P, OR5P2, MYO3B, LLNLF-187D8.1, MIR9-1HG,
ACOXL, TRIM38, ZSWIM1, MIPEPP1, RPL35AP22, OR8B5P, RPL7P28, KIF3B, GABBR2, CNKSR2, LRTM1, TMCO5B, DCLRE1C, GPLD1, PSG2, USP31, MINAR2, CYP4F12, RREB1, FABP5P3, POLR2J2, OR9K1P, CCR4, SMAD6, ZNF285,
HLA-DQA1, RP11-533K9.3, NMD3, SLX4IP, RP11-1023L17.2, KRTAP5-7, OR5P4P, TIMM50, OR9R1P, OR9K2, KXD1, ALG14, KLLN, EMP2, IL1RAPL1, ZNF638, GS1-165B14.2, RP11-628J14.1, JMJD7-PLA2G4B, CHST5, TRIM56, INTS6, SNX18P1Y, DAAM1, FBXL17,
CCBE1, CNR2, RP5-928E24.4, FFAR2, CDC42EP3P1, CD3G, TTLL5, RP11-124L9.1, LPA, OR56A5, UBL5P3, DPP6, DUX4L50, RP11-463C14.1, SEZ6, FAM234B, MIR1915HG, MARK3P1, TMEM107, OR5P1P, ACSBG1, SPATA4, PEAK3, USF1, RP5-964H19.2,
OR5P3, RP11-321E2.8, RP11-473P24.2, CSKMT, RP11-428P16.3, SIX3, B4GALT1, RAD52, ZNF100, RP11-98J23.1, TRAK1, SPACA5B, PDE11A, GSTO2, SORL1, PLCG2, OR56A1, STK31, SLC22A9, EHBP1L1, AC005477.1, SUZ12P1, SDK1, PTCH2, SPDYE3,
KARS1P1, ANK3, PIGX, DHRS2, ZNF354B, RP11-467P22.5, HOOK2, TRIM41, RASA4, RP11-1023L17.1, DUOXA1, PARD6B, ARHGAP44, RP11-380I10.3, PPIAL4G, RWDD4P1, TMEM168, CTC-479C5.12, RP3-344J20.1, RP11-123C21.2, DTX2P1, C16orf54, OR10A6, TMEM184A, OR52L2P,
SYCP3, STK32A, FAM110B, PLCH2, TRPM4, COX6B1P6, SPOCD1, FER1L4, ST3GAL5, AC006548.26, NHLRC2, SRRM1P3, NLRP1, SPDYE2, OR10U1P, RPS6P21, SLC60A2P1, CAPN13, PABPC1P11, CRTAC1, SGPL1, SEMA5A, VN1R9P, RASEF, OR2AL1P,
PLB1, SIAE, ARIH1, GUSBP1, SPDYE16, TMEM198B, CYB5R2, SYT17, CXADR, SYT8, SAMD12, ICA1, CTD-2613O8.1, RP11-200A13.1, COX6CP18, PLXNB3, DUOX1, RP11-113I24.1, PTK6, ZNF462, CYP19A1, KRTAP5-9, ZNF527, ZNF552, RP13-104F24.3,
ZNF320, AC011330.5, RP6-127F18.2, CMYA5, AC003989.4, TRIM72, ZNF587B, METTL9, PLEKHM1P1, ABCC5, ZNF321P, MPZL3, WDR36, POU5F1P4, KCNJ3, POU6F2, TMC7, TMEM63A, PIK3C2B, ARHGAP27, EPHB6, RPS27AP14, SYNPR, RAD51C, RP11-124L9.2
